# surufatinib

Organism: Homo sapiens
Source: Probes & Drugs

Targets (8):
- NTRK2 (neurotrophic receptor tyrosine kinase 2): biochemical pActivity 7.39
- KDR (kinase insert domain receptor): inhibitor; biochemical pActivity 7.68
- FLT4 (fms related receptor tyrosine kinase 4): inhibitor; biochemical pActivity 9.0
- FLT3 (fms related receptor tyrosine kinase 3): biochemical pActivity 7.17; cellular pActivity 7.17
- FGFR1 (fibroblast growth factor receptor 1): inhibitor; biochemical pActivity 7.28; drug target
- CSF1R (colony stimulating factor 1 receptor): inhibitor; cellular pActivity 7.1
- MERTK (MER proto-oncogene, tyrosine kinase): biochemical pActivity 8.4
- FLT1 (fms related receptor tyrosine kinase 1): inhibitor; biochemical pActivity 8.85
